2,2'-BIPYRIDINE CTD 00007027
Homo sapiens, Enrichr library DSigDB

Set type: genes related to a drug: targets, kinase assay hits, perturbation signatures and literature links
Resource: http://tanlab.ucdenver.edu/DSigDB/DSigDBv1.0/

Genes (13):
ABCB6, ANGPTL4, BAZ2B, CBFB, CYP1A2, EHMT2, HAMP, HIF1A, HMOX1, IGFBP1, MMP9, RUNX1, VEGFA
